Gene set: AN3CA
Species: Homo sapiens
Database: Harmonizome dataset CCLE Cell Line Gene Expression Profiles
Set type: cell line
Association: gene-cell line associations by differential expression of gene across cell lines
Measurement: gene expression by microarray

High expression (450):
OR7C1, MAPK8IP1, MALSU1, DPYSL4, TEAD2, PBX2, GFRA4, PKDCC, SHISA3, BCORL1, BCL7C, CITED1, REEP2, CD207, CA5BP1, PCSK4, CTXN1, MGP, PLPP7, LOC643733, TMEM220, LOC51145, SLC35A4, FGD1, CUBN,
LOC100130705, PDGFRL, TUBB4A, TSNAXIP1, ABHD16A, ELOVL3, MEOX2, ZBTB9, HAUS7, PCDHGB7, TTYH1, TENT5D, BTBD3, LINC00523, HMX1, GSC, TBX2, TPK1, RBPMS2, ABCG4, LRWD1, SMO, LINC00112, CUEDC2, FOXD2,
CPA1, PALM3, HDAC8, BRD8, FAM171A2, ZFP2, DLX2, HOXC10, LRRC49, LRRC73, KCNE4, TIAL1, KIFC1, GLRA2, GPR162, CIB2, CFAP157, PLEKHA8, ASPG, ZNF625, DBN1, RWDD1, ZKSCAN7, STPG2, PEG10,
TAS2R40, NPM3, APOBEC3D, AASS, MON1A, ZNF219, IFT22, MEST, KAZALD1, CASP5, GPR137, ZKSCAN3, TNP2, ZNF528, DLX1, KLHDC10, BOC, CALR, HOXA2, SPRY1, SOBP, LIPA, DCTN4, PTOV1, KRT84,
HDDC2, ARHGEF25, ZNF428, HARS1, ECEL1, LGALSL, PDE6H, PCDHAC2, MORN4, IDE, SLC25A28, XIRP2, FRA10AC1, MMADHC, TMEM120A, CACNB3, HINT1, ATAT1, TCTN3, RPUSD1, SAT2, RAB34, FGF10, MTG1, NDUFB8,
STPG3, RMND5B, METTL21C, KLHL17, FAM66C, TAF11, ZNF682, SPATA6, B3GALT1, TAF5, ALDH1A2, ZNF853, CARD16, LOC284294, ARF5, MTA2, PCDHB2, MYRF-AS1, SMCO3, FGFR2, TSPYL2, HELLS, CPA2, ENTREP3, KLHL7,
CDH23, CA14, TRA2A, ZNF599, SAR1A, KRABD1-AS1, DIPK2A, SHBG, GTF2H4, BRAT1, SPRY2, RBMY2FP, FGFR1, SEMA6A, RNF215, MEX3B, RFX2, LOC285740, FBXL19-AS1, LOC100507634, KIF11, BTRC, NALF2, ZNF547, POU3F3,
CNNM2, TGM6, FSCN1, CSN1S2AP, MAGEC1, GABRQ, KRTAP9-3, SUPV3L1, LSM2, TMEM88, AGPAT1, SIRT3, PIK3R1, RANBP17, CEP162, APBB1, IL17RD, GGTA1P, BCL2L12, SPATA22, DHH, SAGE1, LMNB1, NT5C3B, DUSP9,
PYY2, DPCD, PAX2, OSTCP1, MIR100HG, NKX3-1, ZFHX2, NPBWR2, VN1R2, PDE4B, LINC00174, LOC100507389, TAS2R41, ATOH8, FNDC4, CCDC13, C10orf62, LYPD6, EEFSEC, ZNF358, ZBTB12, ASB4, GLI1, COQ8B, OTUD7A,
ZNF329, BMPR1A, FAM89B, LRRC27, HSD17B1, PPP2R2D, LOC100130548, LOC149373, COL27A1, PARD6A, NRG2, EMC9, PTMS, SPATA45, BBLN, FAM9C, ALOX15B, LMBR1L, LOC100506405, CFAP46, PLAC8L1, FOXC1, YIPF3, EED, CCDC167,
FAM241B, UBTD2, PRR22, LIPG, TRPV3, ART4, TEX56P, UQCRQ, ANKRD13B, NDUFC1, MARVELD1, LOC100652911, CRYAA, NEUROD6, DNAH10, RNF8, LINC00574, MRAP, TMEM221, CLEC4F, GAB4, CDK5RAP3, SLC7A13, FIZ1, VARS1,
LRFN5, LOC574538, ZNF695, GSTM5, RGS10, OPRPN, SPATA42, PRPH, CLPTM1, GPM6B, EVC2, CASKIN1, ARL15, HSD17B4, APLP1, PRKG1, ZNF641, JMJD8, LOC100289495, HSPA4, ZNF333, ENTPD7, DPF1, BCORP1, MAGEC2,
FANCE, SMARCD3, LINC00310, HOXB13, ID3, SCGB2B2, PLA2G3, GEMIN5, RIBC1, SLC29A4, PCDHB9, CASP12, SALL4, FSCN2, LINC02875, KAZN, DAXX, IPO13, SPINDOC, MTRES1, LRP3, OR5J2, LOC100506834, CDK20, CHST6,
GPX4, IFTAP, ZNF235, PJA1, FAM120C, KRTAP4-6, CENPT, NRGN, COX8A, ZSWIM8, LINC00317, ZNF879, LOC100131496, MYL6B, NENF, CCDC160, FBXL6, APH1A, FER, KIAA1191, PITX3, KCNQ2, EIF4EBP2, ECI2, ZNF273,
ABHD8, ATG10, NKAIN1, CRELD2, OLIG2, LOC100129476, UFSP1, NOTCH4, ACAT2, TLE2, ZNF467, ECD, PIP4K2B, PDK4, MAPK11, DDAH2, CIBAR1-DT, ZNF71, RTL5, TNPO3, ZNF771, P2RY6, MTUS1, NXT2, KLHL22,
GDI1, ZFPM1, HCG4B, CECR3, HDAC3, ZNF491, GABRR2, PRIMPOL, IFT56, DYNLL1, VPS26B, MSANTD2, TP73, IGDCC3, PRCD, SAMD15, CBX2, HOXC11, HOXC9, SPATA2L, PGRMC1, TRAV26-2, GCAT, ARHGEF4, LOC145694,
LOC100505851, PDCD11, MARCHF2, BOD1, CHST14, LRRC37A3, UBA1, UCK1, GSTM4, WRAP53, RBM28, PON2, CDH24, ETV4, ROGDI, DUSP6, SPRY4, ATF6B, DEXI, HOXA4, HOXC6, MPP2, KRT76, COTL1, CCNJ,
HMGN5, GAS1, TRIM42, PPP1R9B, PPIC, CASC2, EFNB3, GNG2, BTF3P11, PASK, CST8, LOC100131347, KLF15, IMPG2, CDC23, PIGH, ADISSP, ACTR1A, CBY1, LOC100505841, SUOX, VARS2, TRIM26, USH1G, USP5

Low expression (162):
THOC7, HLA-A, ARFGEF2, SVOP, CCDC91, NEK7, RMDN1, PLEKHF2, TRAV17, ZNF518A, PLP2, PLEKHB2, THADA, CAPS2, MSANTD4, NUBPL, TMOD3, PAWR, PCMTD1, SRSF8, VGLL4, SPOP, RAB7A, MAP3K2, MRE11,
PFKP, JAK1, CREB3L2, MLH1, ST8SIA1, SYNCRIP, AMMECR1, ARL8B, CDK17, ZNF10, TBL1XR1, PDHX, ZNF140, IGF1R, USP53, USP25, INSIG2, YLPM1, BCAP29, SETD7, UQCRC2, ZSWIM6, HSDL2, TMEM270, MACIR,
ARFGEF1, ATP2B1, HSPH1, CYP24A1, MEF2A, SLC44A1, SWAP70, CHCHD5, DICER1, RPS6KA3, BTG1, ZNRF2, KDM3A, IMMT, GCA, GCC2, G3BP1, DDX27, BMAL2, MRPS28, EXOC8, RNF115, PTPN2, DRAM2, ACBD3,
STAU1, RICTOR, KDSR, PNPO, SNX14, TGFBRAP1, FBXO34, DYNLT3, AHR, PPP1R15B, C21orf91, AP5S1, DKFZP586I1420, KDM2B, FZD6, OCEL1, TSPAN31, TBC1D23, RPE, ATP6V1G1, LRRCC1, SFTA3, GOLPH3L, EPM2AIP1, NAB1,
WWP1, NUFIP2, OSBPL9, NLRC4, RPRD1B, SPAG16, TRAM1, RTN4, TXNDC9, GGH, PSME4, ATP13A3, NBAS, INPP1, PTBP3, ESCO1, NR1D2, PECR, CHM, TMEM245, CIDEC, TM2D1, SPTSSA, STRN, FBXO41,
POLE4, SCAF8, NABP1, CCDC15, CRBN, ZHX1, ANKRD28, MAN2A1, TOMM20, VENTXP1, C2orf69, ATG7, TBC1D29P, COQ5, DNAJC13, PRKD3, OPN3, FBXO21, CETN3, BTBD8, TUBA8, PSMB8, CDC42EP3, SLC39A10, LOC100507537,
ZNF891, ELL2, MLLT6, RAB22A, SKIC3, SDC4, FOXA3, COMMD8, AIMP1, SLC9A6, TRIM59, WASHC4
